microRNA set: Gm14088
Species: Mus musculus
Database: miEAA, NPInter mature

microRNAs (6):
- mmu-miR-1298-5p
- mmu-miR-326-3p
- mmu-miR-330-5p
- mmu-miR-377-3p
- mmu-miR-7a-5p
- mmu-miR-7b-5p
